# phosphotransferase activity, alcohol group as acceptor

Organism: Rattus norvegicus
Source: Gene Ontology annotations
Aspect: molecular function
Further genes annotated only to more specific terms: 748
Evidence codes: IBA biological aspect of ancestor; IEA electronic annotation; ISO sequence orthology; ISS sequence or structural similarity

Catalysis of the transfer of a phosphorus-containing group from one compound (donor) to an alcohol group (acceptor).

Genes annotated directly (5):
- Pdxk (pyridoxal kinase): enables, ISO
- G6pc1 (glucose-6-phosphatase catalytic subunit 1): enables, IEA; ISO
- Pdxkl1 (pyridoxal kinase like 1): enables, ISO
- Fam20b (FAM20B, glycosaminoglycan xylosylkinase): enables, IBA; IEA; ISO
- Pomk (protein-O-mannose kinase): enables, ISS; IBA; IEA; ISO

Genes annotated directly: enables, IEA (10):
Etnk1, Etnk2, Galk2, Adpgk, Gykl1, Gk2, Galk1, Gk5, Fggy, Gk

Shown not to apply (1):
- Fam20a (FAM20A, golgi associated secretory pathway pseudokinase): enables, IBA

Identifier: GO:0016773
Parent terms: is a transferase activity, transferring phosphorus-containing groups
Child terms with annotated genes: tRNA 2'-phosphotransferase activity (1); NAD+ kinase activity (2); adenylylsulfate kinase activity (2); choline kinase activity (2); dephospho-CoA kinase activity (2); ATP-dependent diacylglycerol kinase activity (11); dolichol kinase activity (1); ethanolamine kinase activity (4); galactokinase activity (2); glycerol kinase activity (4); glycerone kinase activity (1); hexokinase activity (5); ketohexokinase activity (1); mevalonate kinase activity (1); pantothenate kinase activity (3); protein kinase activity (660); pyruvate kinase activity (4); ribokinase activity (1); D-xylulokinase activity (1); phosphofructokinase activity (7); pyridoxal kinase activity (2); sphingosine kinase activity (2); riboflavin kinase activity (2); glycerate kinase activity (1); N-acylmannosamine kinase activity (2); D-ribulokinase activity (1); nucleoside kinase activity (5); N-acetylgalactosamine kinase activity (1); ADP-specific glucokinase activity (1); L-seryl-tRNA(Sec) kinase activity (1); gluconokinase activity (1); acylglycerol kinase activity (2); alkylglycerol kinase activity (3); glucosamine kinase activity (1); glucose-1,6-bisphosphate synthase activity (1); hydroxylysine kinase activity (1); nucleoside phosphotransferase activity (1); fucokinase activity (1); ribosylnicotinamide kinase activity (3); sedoheptulokinase activity (1); triokinase activity (1); polynucleotide 5'-hydroxyl-kinase activity (4); inositol tetrakisphosphate kinase activity (2); inositol trisphosphate kinase activity (5); phosphatidylinositol kinase activity (24); nicotinate riboside kinase activity (3); seryl-selenocysteinyl-tRNA kinase activity (1); protein-ribulosamine 3-kinase activity (2); inositol pentakisphosphate kinase activity (1)
